THADA
Homo sapiens, miEAA, NPInter mature

microRNAs (2):
- hsa-miR-106b-3p
- hsa-miR-505-3p
